Organism: Rattus norvegicus
Source: Alliance of Genome Resources disease annotations
Evidence codes: IEA electronic annotation

Associated genes (1):
- Pgam2 (phosphoglycerate mutase 2): implicated via orthology, IEA based on PGAM2 (Hsa)

Disease: glycogen storage disease X
A glycogen storage disease that has material basis in homozygous or compound heterozygous mutation in the PGAM2 gene, which encodes muscle phosphoglycerate mutase, on chromosome 7p13.
Identifier: DOID:0061285
Synonyms: Deficiency Mutase Phosphoglycerate; Dimauro Disease; GLYCOGEN STORAGE DISEASE TYPE X; Gsd10; Gsd X; Human muscle phosphoglycerate mutase deficiency
Parent terms: is a autosomal recessive disease; is a muscular disease; is a glycogen storage disease; is a kidney disease
